# PD181957

Organism: Homo sapiens
Source: Probes & Drugs

Targets (4):
- TRXR: biochemical pActivity 5.0
- TXNRD1 (thioredoxin reductase 1): biochemical pActivity 5.7
- TXNRD2 (thioredoxin reductase 2): biochemical pActivity 5.7
- TXNRD3 (thioredoxin reductase 3): biochemical pActivity 5.7
